Organism: Homo sapiens
Source: Harmonizome dataset GeneRIF Biological Term Annotations
Set type: biological term
Association: gene-biological term associations from literature-supported statements describing functions of genes
Measurement: association by literature curation

Genes (516):
GSC, NOTCH1, C9orf72, AHR, TLR9, HNRNPA1, GLUL, TYR, SRC, SMARCB1, PSMB9, IL17RA, BTG1, THRA, KCNQ1OT1, SELL, CRAT, SMARCA4, FLT1, MYBPC3, CDH3, SCN1B, TSPY1, KRT5, CRP,
MORF4L1, POMT1, PTH1R, DNA2, TERT, B2M, ANK3, NR4A2, TSLP, FBN3, KDM2A, TP63, COL4A4, TGFB1, RB1, ROBO2, TNFRSF11A, JAK2, TIMP3, KLK13, APBB1, FOLH1, NEFL, YWHAG, KLK6,
YWHAH, CYP2D6, ABCA3, TTF1, CDX2, GNB1, ADORA1, MAPK3, CAPN3, FANCB, AKR1B1, UGT1A1, CXCL8, ESR2, LAMP2, AGTR1, FLVCR1, TNXB, TGFBI, PSORS4, EDNRB, SATB1, NF2, PTHLH, IGF2BP1,
GNE, EGFR, IGH, DHFR, INS, CDC25C, BACE1, KIFC1, SPAST, STMN3, KCNA1, ABCC8, CXCR4, GJA1, CASP7, AQP3, SNX1, CTLA4, GAD2, IFI27, PER1, F13B, RARA, GRN, TREX1,
CLOCK, MMP7, FGF9, IGF1R, CLASP1, NIPBL, TPM3, FANCI, CYP21A2, SCN1A, SHC1, TACR1, VAPB, BDNF, SLC25A13, GSK3B, IRS2, SLC26A6, NPAS2, APOE, TARDBP, SET, PFKP, ADIPOQ, NUCB2,
CCN6, CETP, AICDA, MAT2A, DLG3, ARID1B, MBTPS1, GZMB, SETD2, TNNI3, ZBTB2, SFN, MTHFR, F8, DMPK, IFNG, RUNX1, SFTPC, TRPC4, CDKN2A, CALCA, NFAM1, MAPK1, GNAQ, GSTM3,
AQP1, IDH1, FANCA, IDE, MGMT, NSD1, GSX1, SI, NR2E3, PTEN, CDH2, MAL, KRT79, LHFPL5, ARSL, CCT5, CYP11A1, DPP9, CLDN1, CDKN1B, ANKRD54, CDKN1C, GATA1, DDIT3, GM2A,
GSTP1, USO1, PRRT2, CHAT, HHIP, RGS2, NKX2-1, PRKACA, RELA, RPL11, SLC6A4, MSH2, ALAD, MMP2, TGM2, BRCA1, APC, UBE4B, PML, CCND1, CCND2, CRYAA, ERG, ACSBG2, SPP1,
HNF1B, TLR5, LLGL2, MAP2K4, CSK, C4A, ENG, IDH2, SHH, VEGFC, ERBB2, MMP1, GUCY2D, SCN2A, FGFR2, PYCARD, TAC1, NR5A1, CRYAB, U2AF1, COL1A1, NLRP3, MBL2, CFTR, HLA-DQA1,
YTHDF2, CDK4, POU5F1, XRCC1, FANCM, SORCS1, IL2, WFS1, ARHGEF1, PTX3, PGK1, ALAS2, MEFV, CAMK2D, EPO, AURKA, HBA1, HLA-DQB1, AURKC, XPO1, ENO2, PGR, TRRAP, CASP8, SCGB3A1,
ERBB3, EYA1, KCNN3, RYR1, PNPLA2, TNFSF10, CNGA3, GOLGA1, IRS1, ANGPTL3, MTR, TOP1, BAIAP2, TOP2A, TRGV9, CCR5, VEGFA, TFPI2, HLA-DRB5, NPY, ICAM1, CA2, EIF5, SORT1, CDH1,
LRRK2, RXRA, F7, EXT1, DSP, HIF1A, ESR1, ENOX2, LACRT, POLE2, CD44, FTO, SNCA, DERL1, GALNT12, MAPT, KRAS, MYC, ATP7B, SOD1, ADAMTS4, LDLR, EFNA1, WDR1, GNAS,
AIP, FOXL2, GABPB1, MLXIPL, PTGS2, PAX9, PREP, POMT2, SERPINB7, S100A1, CX3CR1, CLK1, IGF1, SERPING1, APP, TMC2, ATM, GRIK2, PMP22, PADI4, RARRES2, KEAP1, HSPA5, CHRM2, KCNE1,
RPL5, FH, PCNA, CYP21A1P, MMP26, NCR1, UCP2, RECQL4, GJB2, LORICRIN, MIR18B, MLH1, APOB, CHD1, CHRNA4, TRPV1, CNGB3, PRKN, MUC1, NOS2, TLR2, MMP9, NCALD, PRSS2, THRB,
TGM3, MYL7, MRE11, CCT4, EFEMP2, AXIN1, TGFBR2, HRH4, PRKAR1A, MSX1, PTGER4, SLC6A1, CYP3A4, TXN, CAV1, DMD, EEF1A2, MAP2K6, ABCA1, TIPE3, LIMK1, CCL5, G6PD, IL6, GNA11,
SRP19, FLT3, EIF3E, IL4, ENAM, TTR, LOXL1, NFE2L2, HACE1, PFKFB4, STAT5B, SRD5A2, USH2A, CGAS, CTNNB1, IL1A, SULT2B1, TRIM5, NTN1, DPP6, MYH8, IGFBP7, EPHB4, VCP, IL1RN,
FGF2, TP73, DRD3, GSTM1, PPP2R1A, CYP17A1, PPARG, FAF1, CASP14, KIT, MYCN, MIR520H, SLC24A2, PTPN22, TLX3, CYLD, SHBG, NME1, EIF2A, GPR87, VPS13B, UGT2B7, SP4, NPC2, BNC2,
CMKLR1, MGLL, UCHL3, PCM1, HDAC5, MME, LTBP1, IL10, CDC6, STXBP1, TGM1, KRT17, TP53, PAH, WNT10A, LEP, TLR4, HLA-B, CERT1, ADRB1, TNNT2, NUCLEOLIN, MUC4, PLD2, MUTYH,
NUDT9, LRP8, CYP1A1, EREG, GH1, HLA-DRB1, F9, ADORA2B, EPB41, SP1, ABCB1, GSTT1, CDK1, HFE, WDR72, PALB2, ERBB4, WNT4, TRPC1, YES1, RHD, COG2, FGF10, ABCC1, FANCL,
BGN, STAT1, RPA2, HLA-G, MECOM, NOTCH4, IL1B, ACTB, CSH1, TLR1, PACRG, PDGFRB, AGT, BRAF, CDC42, VHL, CCL2, WRN, PDGFRA, CRH, PROK2, GCH1, MKI67, HPSE, KAT5,
MSI2, NPPB, TNFAIP3, KCNN4, POMC, C4B, IRF1, CCL19, S100A8, ATOX1, CHRNA7, CARD14, OLR1, NQO1, WNT8B, FGFR1

Gene set: out
